Organism: Homo sapiens
Source: DSigDB
Evidence: PubChem bioassay activity

Targets (26):
- ABCB1 (ATP binding cassette subfamily B member 1)
- AHR (aryl hydrocarbon receptor): AhR Potency (uM) 3.81256 uM
- AR (androgen receptor): Potency 23.9145 uM; Potency 25.481 uM; AR Potency (uM) 28.1796 uM; Potency 29.8493 uM
- ATXN2 (ataxin 2): Potency 39.8107 uM
- BAZ2B (bromodomain adjacent to zinc finger domain 2B): Potency 25.1189 uM
- CYP19A1 (cytochrome P450 family 19 subfamily A member 1): Potency 0.0683 uM; Potency 0.2548 uM; Potency 0.5308 uM
- CYP3A4 (cytochrome P450 family 3 subfamily A member 4): Potency 0.3981 uM
- ESR1 (estrogen receptor 1): ER Potency (uM) 17.7801 uM; Potency 23.7101 uM; ER Potency (uM) 52.2182 uM; Potency 60.882 uM
- GNA15 (G protein subunit alpha 15)
- HSP90AA1 (heat shock protein 90 alpha family class A member 1): AC50_uM 0.267 uM
- HSPB1 (heat shock protein family B (small) member 1): Ratio Potency (uM) 19.5689 uM; Ratio Potency (uM) 28.8241 uM; Ratio Potency (uM) 30.7784 uM
- KCNH2 (potassium voltage-gated channel subfamily H member 2): Potency 7.0795 uM
- KCNQ1 (potassium voltage-gated channel subfamily Q member 1)
- MAPK1 (mitogen-activated protein kinase 1): Potency 28.1838 uM
- MCHR1 (melanin concentrating hormone receptor 1)
- NPBWR1 (neuropeptides B and W receptor 1)
- NPY1R (neuropeptide Y receptor Y1): IC50 5.146 uM
- NPY2R (neuropeptide Y receptor Y2): IC50 8.024 uM
- NR1H4 (nuclear receptor subfamily 1 group H member 4): Ratio Potency (uM) 14.1221 uM; Ratio Potency (uM) 15.0114 uM; Potency 23.7083 uM; Ratio Potency (uM) 29.0567 uM
- PPARD (peroxisome proliferator activated receptor delta): Ratio Potency (uM) 29.847 uM; Ratio Potency (uM) 32.6022 uM; Ratio Potency (uM) 51.2572 uM
- PPP1CA (protein phosphatase 1 catalytic subunit alpha)
- TAAR1 (trace amine associated receptor 1)
- TDP1 (tyrosyl-DNA phosphodiesterase 1): Potency 16.3601 uM; Potency 16.7889 uM; Potency 18.8375 uM; Potency 20.5962 uM
- TP53 (tumor protein p53): Potency 15.8489 uM
- UBE2N (ubiquitin conjugating enzyme E2 N)
- VDR (vitamin D receptor): Potency 19.4199 uM; Potency 36.2873 uM; Potency 39.8107 uM

Compound: Econazole nitrate
